Organism: Saccharomyces cerevisiae S288C
Source: Saccharomyces Genome Database phenotype annotations

Genes whose perturbation gives this phenotype (86):
- ABF1 (DNA-binding protein ABF1): repressible, large-scale survey, accumulation of cells with a 2C DNA content indicative of a G2 phase delay or arrest PMID:16943325
- ABF2 (DNA-binding protein ABF2): overexpression, classical genetics, see Table S8 for more details; shift towards 2C DNA content PMID:16455487
- ACK1 (Ack1p): overexpression, classical genetics, see Table S8 for more details; shift towards 2C DNA content PMID:16455487
- ADY4 (Ady4p): overexpression, classical genetics, see Table S8 for more details; shift towards 2C DNA content PMID:16455487
- ALK2 (protein kinase ALK2): overexpression, classical genetics, see Table S8 for more details; shift towards 2C DNA content PMID:16455487
- AME1 (Ame1p): repressible, large-scale survey, accumulation of cells with a 2C DNA content indicative of a G2 phase delay or arrest PMID:16943325
- AMN1 (Amn1p): overexpression, classical genetics, see Table S8 for more details; shift towards 2C DNA content PMID:16455487
- ASM4 (FG-nucleoporin ASM4): overexpression, classical genetics, see Table S8 for more details; shift towards 2C DNA content PMID:16455487
- BBP1 (Bbp1p): overexpression, classical genetics, see Table S8 for more details; shift towards 2C DNA content PMID:16455487
- BET1 (Bet1p): overexpression, classical genetics, see Table S8 for more details; shift towards 2C DNA content PMID:16455487
- BIG1 (Big1p): repressible, large-scale survey, accumulation of cells with a 2C DNA content indicative of a G2 phase delay or arrest PMID:16943325
- BIK1 (Bik1p): overexpression, classical genetics, see Table S8 for more details; shift towards 2C DNA content PMID:16455487
- BIM1 (microtubule-binding protein BIM1): overexpression, classical genetics, see Table S8 for more details; shift towards 2C DNA content PMID:16455487
- BRN1 (condensin subunit BRN1): overexpression, classical genetics, see Table S8 for more details; shift towards 2C DNA content PMID:16455487
- BSP1 (Bsp1p): overexpression, classical genetics, see Table S8 for more details; shift towards 2C DNA content PMID:16455487
- BUD3 (Bud3p): overexpression, classical genetics, see Table S8 for more details; shift towards 2C DNA content PMID:16455487
- BUD8 (Bud8p): overexpression, classical genetics, see Table S8 for more details; shift towards 2C DNA content PMID:16455487
- CDC13 (telomere-binding protein CDC13): overexpression, classical genetics, see Table S8 for more details; shift towards 2C DNA content PMID:16455487; repressible, large-scale survey, accumulation of cells with a 2C DNA content indicative of a G2 phase delay or arrest PMID:16943325
- CDC14 (phosphoprotein phosphatase CDC14): repressible, large-scale survey, accumulation of cells with a 2C DNA content indicative of a G2 phase delay or arrest PMID:16943325
- CDC15 (serine/threonine protein kinase CDC15): repressible, large-scale survey, accumulation of cells with a 2C DNA content indicative of a G2 phase delay or arrest PMID:16943325
- CDC16 (anaphase promoting complex subunit CDC16): repressible, large-scale survey, accumulation of cells with a 2C DNA content indicative of a G2 phase delay or arrest PMID:16943325
- CDC20 (ubiquitin-protein transferase activating protein CDC20): repressible, large-scale survey, accumulation of cells with a 2C DNA content indicative of a G2 phase delay or arrest PMID:16943325
- CDC23 (anaphase promoting complex subunit CDC23): repressible, large-scale survey, accumulation of cells with a 2C DNA content indicative of a G2 phase delay or arrest PMID:16943325
- CDC27 (anaphase promoting complex subunit CDC27): repressible, large-scale survey, accumulation of cells with a 2C DNA content indicative of a G2 phase delay or arrest PMID:16943325
- CDC3 (septin CDC3): repressible, large-scale survey, accumulation of cells with a 2C DNA content indicative of a G2 phase delay or arrest PMID:16943325
- CDC37 (Hsp90 co-chaperone CDC37): repressible, large-scale survey, accumulation of cells with a 2C DNA content indicative of a G2 phase delay or arrest PMID:16943325
- CDC48 (AAA family ATPase CDC48): overexpression, classical genetics, see Table S8 for more details; shift towards 2C DNA content PMID:16455487; repressible, large-scale survey, accumulation of cells with a 2C DNA content indicative of a G2 phase delay or arrest PMID:16943325
- CDC5 (polo kinase CDC5): overexpression, classical genetics, see Table S8 for more details; shift towards 2C DNA content PMID:16455487
- CLB3 (B-type cyclin CLB3): overexpression, classical genetics, see Table S8 for more details; shift towards 2C DNA content PMID:16455487
- CLB4 (B-type cyclin CLB4): overexpression, classical genetics, see Table S8 for more details; shift towards 2C DNA content PMID:16455487
- CNM67 (Cnm67p): overexpression, classical genetics, see Table S8 for more details; shift towards 2C DNA content PMID:16455487
- DBF20 (serine/threonine-protein kinase DBF20): overexpression, classical genetics, see Table S8 for more details; shift towards 2C DNA content PMID:16455487
- DSN1 (MIND complex subunit DSN1): repressible, large-scale survey, accumulation of cells with a 2C DNA content indicative of a G2 phase delay or arrest PMID:16943325
- ERG10 (acetyl-CoA C-acetyltransferase): repressible, large-scale survey, accumulation of cells with a 2C DNA content indicative of a G2 phase delay or arrest PMID:16943325
- GIC2 (Gic2p): overexpression, classical genetics, see Table S8 for more details; shift towards 2C DNA content PMID:16455487
- HHF1 (histone H4): overexpression, classical genetics, see Table S8 for more details; shift towards 2C DNA content PMID:16455487
- HHT2 (histone H3): overexpression, classical genetics, see Table S8 for more details; shift towards 2C DNA content PMID:16455487
- HSL1 (protein kinase HSL1): overexpression, classical genetics, see Table S8 for more details; shift towards 2C DNA content PMID:16455487
- HTA1 (histone H2A): overexpression, classical genetics, see Table S8 for more details; shift towards 2C DNA content PMID:16455487
- HTA2 (histone H2A): overexpression, classical genetics, see Table S8 for more details; shift towards 2C DNA content PMID:16455487
- HTB1 (histone H2B): overexpression, classical genetics, see Table S8 for more details; shift towards 2C DNA content PMID:16455487
- HTZ1 (histone H2AZ): overexpression, classical genetics, see Table S8 for more details; shift towards 2C DNA content PMID:16455487
- ITR1 (myo-inositol transporter ITR1): overexpression, classical genetics, see Table S8 for more details; shift towards 2C DNA content PMID:16455487
- KAR1 (Kar1p): overexpression, classical genetics, see Table S8 for more details; shift towards 2C DNA content PMID:16455487
- KIN3 (serine/threonine protein kinase KIN3): overexpression, classical genetics, see Table S8 for more details; shift towards 2C DNA content PMID:16455487
- KIN4 (putative serine/threonine protein kinase KIN4): overexpression, classical genetics, see Table S8 for more details; shift towards 2C DNA content PMID:16455487
- KIP2 (Kip2p): overexpression, classical genetics, see Table S8 for more details; shift towards 2C DNA content PMID:16455487
- MCD1 (kleisin alpha): overexpression, classical genetics, see Table S8 for more details; shift towards 2C DNA content PMID:16455487
- MCM10 (Mcm10p): overexpression, classical genetics, see Table S8 for more details; shift towards 2C DNA content PMID:16455487
- MCM4 (MCM DNA helicase complex subunit MCM4): repressible, large-scale survey, accumulation of cells with a 2C DNA content indicative of a G2 phase delay or arrest PMID:16943325
- MCM5 (MCM DNA helicase complex subunit MCM5): repressible, large-scale survey, accumulation of cells with a 2C DNA content indicative of a G2 phase delay or arrest PMID:16943325
- MPS1 (serine/threonine/tyrosine protein kinase MPS1): overexpression, classical genetics, see Table S8 for more details; shift towards 2C DNA content PMID:16455487
- MPS2 (Mps2p): overexpression, classical genetics, see Table S8 for more details; shift towards 2C DNA content PMID:16455487
- MSB4 (Rab GTPase-activating protein MSB4): overexpression, classical genetics, see Table S8 for more details; shift towards 2C DNA content PMID:16455487
- NDC80 (kinetochore-associated Ndc80 complex subunit NDC80): overexpression, classical genetics, see Table S8 for more details; shift towards 2C DNA content PMID:16455487
- NUS1 (ditrans,polycis-polyprenyl diphosphate synthase): repressible, large-scale survey, accumulation of cells with a 2C DNA content indicative of a G2 phase delay or arrest PMID:16943325
- PHO4 (phosphate-sensing transcription factor PHO4): overexpression, classical genetics, see Table S8 for more details; shift towards 2C DNA content PMID:16455487
- PRE1 (proteasome core particle subunit beta 4): repressible, large-scale survey, accumulation of cells with a 2C DNA content indicative of a G2 phase delay or arrest PMID:16943325
- PRP6 (U4/U6-U5 snRNP complex subunit PRP6): repressible, large-scale survey, accumulation of cells with a 2C DNA content indicative of a G2 phase delay or arrest PMID:16943325
- PSE1 (importin PSE1): repressible, large-scale survey, accumulation of cells with a 2C DNA content indicative of a G2 phase delay or arrest PMID:16943325
- PTR2 (Ptr2p): overexpression, classical genetics, see Table S8 for more details; shift towards 2C DNA content PMID:16455487
- RCL1 (rRNA-processing endoribonuclease): repressible, large-scale survey, accumulation of cells with a 2C DNA content indicative of a G2 phase delay or arrest PMID:16943325
- RED1 (Red1p): overexpression, classical genetics, see Table S8 for more details; shift towards 2C DNA content PMID:16455487
- RFC2 (replication factor C subunit 2): repressible, large-scale survey, accumulation of cells with a 2C DNA content indicative of a G2 phase delay or arrest PMID:16943325
- RFC4 (replication factor C subunit 4): repressible, large-scale survey, accumulation of cells with a 2C DNA content indicative of a G2 phase delay or arrest PMID:16943325
- RFC5 (replication factor C subunit 5): repressible, large-scale survey, accumulation of cells with a 2C DNA content indicative of a G2 phase delay or arrest PMID:16943325
- RPS7A (40S ribosomal protein eS7 RPS7A): overexpression, classical genetics, see Table S8 for more details; shift towards 2C DNA content PMID:16455487
- RRP42 (exosome non-catalytic core subunit RRP42): repressible, large-scale survey, accumulation of cells with a 2C DNA content indicative of a G2 phase delay or arrest PMID:16943325
- SGS1 (ATP-dependent DNA helicase SGS1): overexpression, classical genetics, see Table S8 for more details; shift towards 2C DNA content PMID:16455487
- SGV1 (cyclin-dependent serine/threonine protein kinase SGV1): overexpression, classical genetics, see Table S8 for more details; shift towards 2C DNA content PMID:16455487
- SHE1 (She1p): overexpression, classical genetics, see Table S8 for more details; shift towards 2C DNA content PMID:16455487
- SHS1 (septin SHS1): overexpression, classical genetics, see Table S8 for more details; shift towards 2C DNA content PMID:16455487
- SKP1 (SCF ubiquitin ligase subunit SKP1): conditional, classical genetics, permissive temperature (25°C) PMID:8706131
- SLM2 (phosphatidylinositol 4,5-bisphosphate-binding protein): overexpression, classical genetics, see Table S8 for more details; shift towards 2C DNA content PMID:16455487
- SNC1 (SNAP receptor SNC1): overexpression, classical genetics, see Table S8 for more details; shift towards 2C DNA content PMID:16455487
- SPC29 (Spc29p): overexpression, classical genetics, see Table S8 for more details; shift towards 2C DNA content PMID:16455487
- SPC42 (Spc42p): overexpression, classical genetics, see Table S8 for more details; shift towards 2C DNA content PMID:16455487
- SPC97 (gamma-tubulin-complex subunit SPC97): repressible, large-scale survey, accumulation of cells with a 2C DNA content indicative of a G2 phase delay or arrest PMID:16943325
- SPC98 (Spc98p): overexpression, classical genetics, see Table S8 for more details; shift towards 2C DNA content PMID:16455487
- SPO13 (Spo13p): overexpression, classical genetics, see Table S8 for more details; shift towards 2C DNA content PMID:16455487
- SWI4 (SBF complex DNA-binding subunit SWI4): overexpression, classical genetics, see Table S8 for more details; shift towards 2C DNA content PMID:16455487
- TAF7 (TATA-binding protein-associated factor TAF7): repressible, large-scale survey, accumulation of cells with a 2C DNA content indicative of a G2 phase delay or arrest PMID:16943325
- YDL186W (uncharacterized protein): overexpression, classical genetics, see Table S8 for more details; shift towards 2C DNA content PMID:16455487
- YMR052C-A: overexpression, classical genetics, see Table S8 for more details; shift towards 2C DNA content PMID:16455487
- YPK1 (serine/threonine protein kinase YPK1): overexpression, classical genetics, see Table S8 for more details; shift towards 2C DNA content PMID:16455487
- YPT11 (Rab family GTPase YPT11): overexpression, classical genetics, see Table S8 for more details; shift towards 2C DNA content PMID:16455487

Further genes annotated to more specific terms (1):
- ZDS1 (Zds1p)

Phenotype: cell cycle progression in G2 phase: abnormal
Progression of cells through the G2 phase or second gap phase of the mitotic cell cycle, the interval between the completion of DNA synthesis and the beginning of mitosis.
Child terms with annotated genes: cell cycle progression in G2 phase: abnormal (calcium dichloride) (1)
